Organism: Danio rerio
Source: Alliance of Genome Resources disease annotations
Evidence codes: IEA electronic annotation

Associated genes (7):
- apoba (apolipoprotein Ba): implicated via orthology, IEA based on APOB (Hsa)
- apobb.1 (apolipoprotein Bb, tandem duplicate 1): implicated via orthology, IEA based on APOB (Hsa)
- apobb.2 (apolipoprotein Bb, tandem duplicate 2): implicated via orthology, IEA based on APOB (Hsa)
- apoea (apolipoprotein Ea): implicated via orthology, IEA based on APOE (Hsa)
- apoeb (apolipoprotein Eb): implicated via orthology, IEA based on APOE (Hsa)
- tjp1a (tight junction protein 1a): marker via orthology, IEA based on TJP1 (Hsa)
- tjp1b (tight junction protein 1b): marker via orthology, IEA based on TJP1 (Hsa)

Further genes annotated to more specific terms (167):
gstp1.1, osbp2b, zgc:103601, anxa2b, fas, slc60a1a, pbrm1l, mmp9, kitb, si:dkey-241l7.4, si:busm1-57f23.1, tnca, pir, ppiaa, foxp3a, sox17, ncam1b, ezh2, alox5b.2, runx1, osbp2a, ppifa, alox5b.3, prex2, foxp3b,
insb, cdkn2, panx2, ugt1b5, met, sox2, gstm.2, tgfbr2b, hgfa, socs3a, apc, wdhd1, ugt1b4, ins, arid1ab, il6, fscn1a, braf, kras, zgc:153704, ptgs2a, mslna, rac1a, ugt1b1, muc5d,
tncb, ptenb, rassf8b, prrg4, si:dkey-241l7.6, atg101, notch1b, dact2, pawr, alox5b.1, kmt2cb, osbpl7, muc2.1, si:ch211-196f2.3, slc7a5, krt8, notch1a, ugt1b2, idh1, hdac6, zgc:158846, thbs1b, ptgdsb.2, wnt9a, tnfaip3,
tgfb1b, lcn15, faslg, gnas, ncam1a, lectin, slc4a4a, ugt1b3, prss56, hsp90aa1.1, tgfb1a, socs3b, il4r.1, smad4a, gstm.1, dre-mir-21-2, ugt1b7, fscn1b, arid1aa, smad4b, pbrm1, ppiab, si:dkey-241l7.5, epob, apoa1a,
alox5a, xpo1a, apoa1b, nos2a, tgfbr2a, mmp2, dre-mir-152, nr1h4, kmt2ca, mki67, si:rp71-1f1.5, si:dkey-78a14.4, ptgdsa, rac1b, adrb2b, mthfr, ttr, fgf2, si:ch211-125e6.5, mir200b, asph, mslnb, hgfb, bap1, si:ch211-125e6.14,
epor, ptgs2b, becn1, mdm2, lrp1bb, si:dkey-78a14.5, si:dkey-241l7.2, ugt1a4, ptena, mgmt, epoa, zgc:172053, runx3, slc60a1b, eslec, ugt1a5, ppp3cb, si:ch211-125e6.11, hsp90aa1.2, dre-mir-21-1, si:dkey-241l7.3, xpo1b, kita, tep1, adrb2a,
gstp1.2, hsp90ab1, lrp1ba, slc4a4b, abcc2, zgc:101040, ogg1, ppp3ca, gata6, thbs1a, prss1, cycsb, cycsa, anxa2a, nos2b, krt5, idh2

Disease: bile duct cancer
A biliary tract cancer that is located in the bile duct.
Identifier: DOID:4606
Synonyms: bile duct cancers; bile duct tumor; Ca extrahepatic bile ducts; cancer of bile duct; cancer of the bile duct; malignant neoplasm of the extrahepatic bile duct
Parent terms: is a biliary tract cancer; is a Bile Duct Neoplasms
Child terms with annotated genes: bile duct carcinoma (167)
